GO Biological Process Annotations
Organism: Homo sapiens
Source: Harmonizome
curated annotations of genes with biological processes

GAPT, GCNT3, HLA-DQB1, NOD2, TNFSF13 (immunoglobulin production involved in immunoglobulin mediated immune response; The appearance of immunoglobulin due to biosynthesis or secretion following a cellular stimulus during an immune response, resulting in an increase in its intracellular or extracellular levels. (Gene Ontology, GO_0002381))
AQP9, SLC25A4, SLC25A5, SLC28A3, VDAC3 (purine nucleobase transport; The directed movement of purine bases, one of the two classes of nitrogen-containing ring compounds found in DNA and RNA, into, out of or within a cell, or between cells, by means of some agent such as a transporter or pore. (Gene Ontology, GO_0006863))
ADSL, ATIC, GART, PAICS, PFAS, PPAT ('de novo' imp biosynthetic process; The chemical reactions and pathways resulting in the formation of IMP, inosine monophosphate, by the stepwise assembly of a purine ring on ribose 5-phosphate. (Gene Ontology, GO_0006189))
CBX7, RBPJ, SMAD4, TFAP2C, WNT10A, ZDHHC21 (sebaceous gland development; The process whose specific outcome is the progression of the sebaceous gland over time, from its formation to the mature structure. (Gene Ontology, GO_0048733))
C1QBP, COA3, MPV17L2, NSUN4, UQCC1, UQCC2 (positive regulation of mitochondrial translation; Any process that activates or increases the frequency, rate or extent of the chemical reactions and pathways resulting in the formation of proteins by the translation of mRNA in a mitochondrion. (Gene Ontology, GO_0070131))
ARRB2, HLA-E, LILRB1, MICA, SERPINB4, SERPINB9 (negative regulation of natural killer cell mediated immunity; Any process that stops, prevents, or reduces the frequency, rate, or extent of natural killer cell mediated immunity. (Gene Ontology, GO_0002716))
NFKBIE, SLC1A1, SLC1A2, SLC1A3, SLC7A10 (d-amino acid transport; The directed movement of the D-enantiomer of an amino acid into, out of or within a cell, or between cells, by means of some agent such as a transporter or pore. (Gene Ontology, GO_0042940))
